Compounds and their targets, Probes & Drugs
Organism: Homo sapiens

PD241478: P2RX7 (biochemical pActivity 7.9)
PD241858: P2RX7 (biochemical pActivity 7.9)
PD242531: P2RX7 (biochemical pActivity 7.9)
PD243209: P2RX7 (biochemical pActivity 7.9)
PMID27724045-Compound-14: P2RX7 (biochemical pActivity 7.98; cellular pActivity 7.86)
PD216882: P2RX7 (biochemical pActivity 8.0)
PD241483: P2RX7 (biochemical pActivity 8.0)
PD242196: P2RX7 (biochemical pActivity 8.0)
PD217975: P2RX7 (biochemical pActivity 8.0; cellular pActivity 8.0)
PD241916: P2RX7 (biochemical pActivity 8.0; cellular pActivity 8.0)
PD217454: P2RX7 (biochemical pActivity 8.1; cellular pActivity 8.1)
PD241255: P2RX7 (biochemical pActivity 8.1; cellular pActivity 8.1)
PMID27724045-Compound-15: P2RX7 (biochemical pActivity 8.1; cellular pActivity 8.32)
PD242897: P2RX7 (biochemical pActivity 8.2)
PD242974: P2RX7 (biochemical pActivity 8.2)
PD241974: P2RX7 (biochemical pActivity 8.2; cellular pActivity 8.2)
PD241272: P2RX7 (biochemical pActivity 8.3)
PD242860: P2RX7 (biochemical pActivity 8.3)
PD243009: P2RX7 (biochemical pActivity 8.3)
PD243072: P2RX7 (biochemical pActivity 8.3)
PD218050: P2RX7 (biochemical pActivity 8.3; cellular pActivity 8.3)
PD241921: P2RX7 (biochemical pActivity 8.3; cellular pActivity 8.3)
PD176230: P2RX7 (biochemical pActivity 8.49; cellular pActivity 8.49)
Imidazolidine derivative 1: P2RX7 (biochemical pActivity 8.5)
PD241399: P2RX7 (biochemical pActivity 8.5)
PD241520: P2RX7 (biochemical pActivity 8.5)
PD242874: P2RX7 (biochemical pActivity 8.5)
PD242891: P2RX7 (biochemical pActivity 8.5; cellular pActivity 8.01)
PD241327: P2RX7 (biochemical pActivity 8.6)
PD241617: P2RX7 (biochemical pActivity 8.6)
Chlorobenzamide derivative 1: P2RX7 (biochemical pActivity 8.68; cellular pActivity 8.68)
PD174852: P2RX7 (biochemical pActivity 8.8)
PMID27724045-Compound-17: P2RX7 (biochemical pActivity 8.89; cellular pActivity 9.52)
PD241410: P2RX7 (biochemical pActivity 8.9)
Chlorobenzamide derivative 2: P2RX7 (biochemical pActivity 9.48; cellular pActivity 9.48)
PD242576: P2RX7 (cellular pActivity 4.5)
STYLISSADINE B: P2RX7 (cellular pActivity 5.75)
STYLISSADINE A: P2RX7 (cellular pActivity 6.16)
PD209922: P2RX7 (cellular pActivity 6.84)
PD241360: P2RX7 (cellular pActivity 7.18)
